COLTUXIMAB RAVTANSINE
Homo sapiens, Harmonizome dataset DGIdb Drug Targets 2026

Link: https://dgidb.org/results?searchType=drug&searchTerms=COLTUXIMAB RAVTANSINE
Set type: drug
Association: protein-drug associations by data aggregation and curation
Measurement: association by data aggregation

Genes (16):
- CD19 (CD19 molecule)
- TUBA1C (tubulin alpha 1c)
- TUBB2B (tubulin beta 2B class IIb)
- TUBA3E (tubulin alpha 3e)
- TUBA3C (tubulin alpha 3c)
- TUBB4A (tubulin beta 4A class IVa)
- TUBA4A (tubulin alpha 4a)
- TUBB3 (tubulin beta 3 class III)
- TUBB6 (tubulin beta 6 class V)
- TUBB8 (tubulin beta 8 class VIII)
- TUBA1B (tubulin alpha 1b)
- TUBA1A (tubulin alpha 1a)
- TUBB4B (tubulin beta 4B class IVb)
- TUBB2A (tubulin beta 2A class IIa)
- TUBB1 (tubulin beta 1 class VI)
- TUBB (tubulin beta class I)
